Gene list: outer CP in superolateral temporal cortex
Species: Homo sapiens
Database: Harmonizome dataset Allen Brain Atlas Prenatal Human Brain Tissue Gene Expression Profiles
Set type: tissue
Association: gene-tissue associations by differential expression of gene across tissues
Measurement: gene expression by microarray

High expression (1114):
SERPINB8, RAP2B, PPFIA2, KLHL8, TMEM240, PTP4A1, AMOTL2, TBC1D25, FABP7, TNS2, QSOX1, KLHL4, LRRC2, AGFG1, SUPT20H, SLC11A2, RHOU, FERMT2, EXOC2, UTP25, LOC646719, FBXL6, STAU1, ATF7IP, ST3GAL6,
ZFAND5, PELO, SMPDL3A, USP46, PWP1, CCT4, STK31, EPRS1, CDC5L, KIF16B, SEC31A, HEATR5B, ZNF792, FXR2, CCT6A, BAIAP2-DT, EIF2S2, RTL6, KDM2B, TMEM81, KIAA0753, PISD, SYBU, ANAPC1P1, NCOA5,
SAV1, ELP3, CCDC136, TARS3, MRPL10, TRAF6, PRRC1, TSPO, DIP2C, NSUN6, GTF2B, CAP2, ARHGAP21, SERPINA4, TDRD7, MPZL1, UNC5C, DENND1A, DACT1, TBC1D30, SNX7, TRAPPC4, CEP170, ABI2, ACTL10,
MAPK14, CCT6A2P, GPATCH1, GDI2, CAPRIN1, MATCAP2, ZFYVE9, IQCJ, THG1L, FAM241A, FJX1, DAAM1, POLR1B, CCDC149, ELMO1, ZNF211, GLOD4, TAF1L, CTTNBP2NL, MC5R, TNKS2, RSL1D1, DYRK2, DLGAP1, INO80,
SLC35D4, NR2C2, LYPD4, CBLL1, ZSCAN16, NUDT11, NOX1, ZNF512, FAT4, NCOA6, GPR85, UBE2G1, SLFNL1, IAH1, TBP, LINC02909, TBC1D17, CCT3, ANLN, AP1G1, ACLY, FCRL2, GALE, RAP2A, MRPL45,
PLPPR5, IPO7, H2BW4P, GSTA4, CHST11, ALS2, POLR1E, SOWAHC, MACROD1, DPYSL2, KIFAP3, CEL, HRH4, RAB29, SAT2, SMAD2, PLXNA4, MALT1, R3HDM1, ZNF182, SERBP1, ZC2HC1A, MAN1C1, PCDHGB5, GLI4,
MTCL3, RPUSD4, DGKI, SLC25A17, DOK5, STX18, TRPC4, NFYC, EARS2, C18orf15, CCDC183, RUVBL1, MARCHF1, OGFOD1, LOC646999, ZSWIM6, CBLB, GIT1, USP34, H2BW2, TRIM31, EIF4A1P6, SOFU1, TTF1, DDX28,
ARRB1, SLC19A4P, TRA2A, ADGRG2, XRN2, TUT4, IKBKE, SETD2, RASL11B, KNOP1, NFIL3, ATF2, PPP1R10, PAN2, SRGAP1, HEXD, ZNF786, REP15, CNTNAP3P2, LOC100129034, TEKT2, DHX36, SMG8, CASZ1, JAKMIP1,
HEBP2, TAL2, CCDC112, SDK1, ITPR1, TLE1, CTC1, LRIG2, HTRA2, FAHD1, CCT2, COQ8A, USP2, TSEN2, CACNG3, NUDT10, C3orf49, FOXA2, KIAA1328, ZKSCAN7, CUL1, SRFBP1, NUP88, F8, SRGAP2,
PEX1, ADO, PRO2012, USP10, SLBP, RNF182, BATF3, LINC01098, GCC1, FLRT2, ISLR2, RHOBTB2, SNRNP40, KLHL9, PGD, BLVRA, TAS2R19, AKAP13, NME1, TSG101, PARP2, TBC1D10A, PABPC1, MRPL3, ZNF32,
ID2, USP48, ADD2, PUS7, LINC00954, PPP3CC, ZNF581, PRMT3, EIF2S3, TWNK, PTPRK, FOXJ2, EIF4A1, LOXL3, GAS7, PRKAR2A, PITPNM2, RAB33A, MEF2C, USF1, TNFAIP2, ARFGEF3, TMEM131, PRSS16, TP53RK,
BST1, PAK5, CRYZL1, RNF113A, UFM1, PCDHB14, RSU1, ASXL1, KCTD13, ATP6V1E1, FANCA, HPS4, KBTBD4, EIF2AK3, EIF2B2, NRAS, PICALM, RHOQP3, ANK2, JAG2, TOX3, DHX57, EPHA6, B3GALT1, RTP3,
ING2, DYNC1I1, OR10R2, RBM45, SRR, VPS33B, DYNC1I2, ANKMY2, FLG, BRF2, GPR21, SLC25A30, RCE1, LRFN2, KHDRBS2, RAPGEF2, MRTO4, GPHN, TLE3, CEP170P1, AREG, LINC00294, G3BP2, ZSCAN4, NEIL1,
SLC26A4, CLASP1, C1orf115, HMG20A, ARMCX6, CCDC28B, AACS, EXOSC1, TCEAL1, ACAD10, SYT4, WASL, ERVMER34-1, NCOA3, PCSK2, KRT6C, SMARCA2, TUBA1C, ZSCAN9, ST7, ZC3H4, MED9, AP3S1, LRIF1, PSG11,
RPL5, NDUFAF2, AP3M1, ATAD3A, TCERG1, BCDIN3D, EFNA3, EXOSC10, KLHL14, EBAG9, PROX2, KIFC3, SNRPB2, TFIP11, WNT8B, HERC1, SUGP2, RBM24, DPYSL3, ZNF133, GATC, G6PC2, STMN4, TDG, ALG9,
NPY1R, USP7, GATAD2B, NCAM1, TRMT1, MED26, PPA1, CUTALP, AKIRIN2, ACSS2, TRUB2, NELL2, LGALS8, SCD5, CSNK1A1, EIF2B5, CATSPER4, EIF6, SWT1, RBM6, WNK2, TAF7, FBN3, TUBB, PDCD2,
TTLL11, CD2BP2, EIF2S1, BYSL, NR4A2, EP300, CNKSR2, SLC38A1, DANCR, CD1E, AKT3, LPL, DBNL, VPS33A, SLC4A1AP, CSDE1, AAK1, SLC6A15, PID1, NOA1, L3MBTL3, RAB23, POP1, SIRAL1, HEMK1,
SNW1, KIF3C, USP15, DCTN2, VMA12, VWA8, CNOT10, IWS1, SETDB1, RPL15, SAFB, ZNF749, NAP1L4, MRPL43, CC2D1B, TESK2, NAA60, NEO1, ZNF445, CNOT9, BICRAL, TAFA1, EXOSC4, LGSN, RHOBTB1,
RPL7L1, PAK1, DOCK7, ZUP1, SH2B1, MYT1L, ZNF2, HSPA8, TULP4, ABHD2, TRIO, ADAT1, MAP2, GEMIN8, PTPN13, ATRN, CAP1, UNC45B, ADPRM, ASXL3, ZMYND19, DCAF5, QTMAN, SHLD1, EXOC4,
SNAPC3, ATG12, BIN3-IT1, EXOC3L4, PRMT5, TIGD7, ACTN2, GPR137, ZNF518B, MMAA, TSPEAR-AS2, PRPSAP2, AMMECR1L, HMGCR, CANX, NCOA1, ARHGAP32, CCDC62, PTPN2, AARS1, HSD17B7, TRAPPC3, FEM1A, BLOC1S4, RSKR,
NEURL4, OXSM, FBXO6, PCDH11Y, QNG1, UCK2, WDR48, ZNF134, TCHP, TAF1, MARK1, ZNF706, MAGI2, USP9X, UCN, TMCO6, DDX5, DDX46, NARS1, BZW1, CPSF7, TOMM70, TMEM50A, NPR2, SLC24A5,
POLR3A, AZIN1, CTPS1, C8orf82, CLIP4, FRMPD2, FAM184B, ZNF281, ZNF185, SELENOI, CYTH2, LETMD1, BPTF, SLC25A25, CSN1S1, TEX12, NUB1, DLL4, ABHD17B, COPG2, SPTBN1, ZNF48, PNMA1, PRKDC, SC5D,
DRC4, KPNA3, EDC3, RPIA, BCAP29, GID8, MCPH1, TSTD2, RBFA, KDM4C, ZNF711, NDEL1, LOC100130093, FBXL4, PAOX, CAPN7, HDIP1, EIF4A2, PI4K2A, PMPCB, MAPK12, EIF2A, STC1, CABIN1, ARFGAP1,
REC8, NAPRT, GNPNAT1, TANGO2, CDK7, HSP90AB1, RRP12, NUP42, GRAP2, LOC728739, TRMT61B, CEP76, EIF3J, ACOX1, BZW2, TSPAN14, SYNE1, EIF3L, SIAH1, MTOR, TYRO3, FRMD3, UPF2, ZNF250, RMND5A,
PRR16, EML1, SUMO2, GTF2E2, HECTD3, MFAP3, MMEL1, HARS2, DNAJC14, TRNAU1AP, VMA22, GLE1, CERCAM, GMIP, PODXL2, LOC389705, DMRT1, WDR54, THNSL1, TEX264, PANK4, YTHDF1, KMT2B, DHX38, GPR63,
SLC26A4-AS1, LRRN3, ACAT1, POGK, LHX2, RAP1GDS1, RPL6, PPRC1, RAB11FIP5, FGF13, ZNF574, SSBP2, PRSS22, HTR3B, UBTF, RUSC1, ARMC1, RBM38, EIF3E, CEP162, GOLT1B, EIF4A1P4, MAGEB16, PREP, FN3KRP,
NLRP2, ZNF548, GAS6, ARFRP1, DHX9, HPS6, KLF10, DLG2, TBK1, ADNP, EXOSC5, MIR137HG, TIGD2, MAP7D1, SPRYD3, NPEPPS, MCUR1, SLC35B4, B4GALT3, GPR161, EXOC6, BRIX1, TNNI3K, ACTR3, MRRF,
CDC16, TBCC, PANK2, PEPD, ST6GAL2, DAZAP2, ATP5F1C, TMEM185A, LOC100268168, MRPS35, ZNF418, EIF4B, ELOVL6, MTCL2, MED13L, ZNF540, CAMKK2, ATP5F1A, UBR4, FDFT1, ARMCX1, ASTE1, SH2D4B, RPP38, TDRKH,
ABRAXAS2, TADA2B, MAD2L1BP, USP11, CTCF, GTF3C4, GRID1, KCNK2, SPEN, LINC00907, MED1, PBDC1, DYNC1I2P1, PARD6G, PFDN2, SPMIP9, MORF4L2, NFKBIL1, PBRM1, AHCY, NNT, FAM135A, NOXRED1, VPS45, ZBTB18,
RTL10, NTAQ1, EIF2AK1, DEPDC5, TOP1P2, CCT7, DPP6, FAM90A1, KLHL10, QTRT1, NOL11, MLH3, MACO1, MAN1B1, RBMXL1, RETSAT, EFNB2, SELENOS, ACTN3, AGK, DPH5, SQLE, PUM3, DNAJB5, SLC19A3,
PPEF1, CNTN3, LINS1, KCTD10, TUBA1A, LINC00205, CSNK2A2, WFDC5, PKDCC, FRZB, AMACR, HDHD3, AZIN2, TOP6BL, RPS6KA5, TAS2R8, TOP1MT, TGFA, MYO19, METAP1, NUBPL, MRPL44, CGGBP1, PPP1R21, PCDH8,
INPP4A, NFKBIE, PHACTR3, SEMA3F, PCID2, ASNSD1, PPP6R2, ZNF34, RASA3, SENP3, BLOC1S6, FAM32A, EXO5, RNF32, CSKMT, HECTD1, ANAPC5, ZBTB34, PRDM4, AP4M1, BCLAF1, GLRA2, CNRIP1, AKTIP, NUDCD1,
ZMYND8, C3orf80, ATF4, FRG1, SOSTDC1, PRKAB2, EIF2B3, MPHOSPH10, DSTN, JOSD1, MARCKSL1, BBS12, GNAI1, NKRF, CLDN14, POLB, SAP30BP, SERTAD2, HCN3, PSPN, GFOD2, ENDOG, GPHRB, NAB2, DBR1,
FBXO46, HAUS2, EDIL3, LEO1, FSCN3, FLVCR1, NPRL2, NSUN2, NAMPT, GART, DYM, SYS1, CYRIA, S100A14, TBC1D4, TUBGCP5, ABCD2, PAK1IP1, FOXN3-AS2, LMBRD2, POGZ, BPNT2, LOC100131510, PAQR7, ZNF197,
C12orf42, TMEFF2, BBS7, CACNG7, CDC23, PRKACB, KRT16, TEF, UBQLN4, TUBB4A, FAM225B, METTL13, TMEM181, LSG1, SCN8A, PGK1, BACH2, LINC02908, G6PD, TECPR1, CDRT4, TMLHE, HSD17B3, INHBA, AGO4,
ZNF304, EIF2B1, RNF34, YTHDF2, CXorf38, PTDSS1, ZDHHC2, COQ3, STC2, KDM4A, MCOLN1, CLASP2, PNO1, FBXW10, HSDL1, TGFB2, CEP104, PPIA, FLJ23867, ARFIP2, LDLRAD4, BRD1, TRIM69, NELFB, PTPRO,
NUDCD3, PPP2R5A, KPNA5, GBGT1, AKNAD1, IFNA16, MINDY3, LOC442113, PRR3, ZNF605, KBTBD11, MSANTD4, MAP3K4, LOC284242, NUDT4, BAIAP2, MPHOSPH8, ZBED1, ST3GAL1, EXD2, FARSB, YPEL1, GMNC, GPN2, BAHD1,
MESTIT1, ACVR1, LOC728327, ZNF35, MTFMT, TUBGCP2, MTHFD2, TRMT10C, AKAP4, NOL7, NAT9, SHISA2, MTERF1, SNAPC5, BCL2, WDR45, SPATA31J1, TUG1, ZNF746, BFSP2, ETFBKMT, LINC00526, GPM6A, LRRIQ3, TAF4,
KTI12, KDM5B, QARS, GRIPAP1, KLC1, TRIR, STX3, MOCS3, CHSY3, NEUROD6, NUP153, CDK3, TCP1, TMEM101, UBE3B, INTS10, KCNV1, TMEM102, NCOA4, CES1, COPS3, HSD17B7P2, SEC14L1, ZBTB10, DHX29,
ZZEF1, TSLIG3A, FASTKD4, ATP2A3, PPP5C, HSF2, AARS2, FAM225A, ATP6V0A1, ALOX12B, OSBPL2, TRIM27, SERP2, CIMAP1A, NCAM1-AS1, GALK2, HSD17B11, EXOC1, NRDE2, TRAFD1, MTMR6, NFS1, RGL1, COMMD2, CALHM3,
LRRC7, CDK5RAP1, SRGAP2C, CKAP5, ABL2, IGFBP4, ATIC, MRPS6, TTC9C, TRAM1, EEF1B2, DHX30, BNIPL, RRM2B, APOBEC3A, NHSL1, CORO1B, TRIM13, MPC1, SPG7, CYP2R1, PTPRF, STRBP, TRIQK, MPHOSPH6,
ENTR1P2, NOB1, RBM7, THRSP, NOL8, KHDRBS1, OSBPL11, MIR4453HG, SLCO4A1, HTR1A, LCMT2, NR2C2AP, ZNF566, SPATA9, ZKSCAN5, RTCA, PIN4P1, JPH1, ZNF622, KLF2, TTC33, OSBPL6, HPF1, MYO9A, CLPTM1,
SCNN1B, ZNF668, SEC24B, ZNF543, EMD, RGS8, FNIP1, CCDC137, HEATR1, DIMT1, BTBD9, KRABD4, CHN2, MED15, DNAJC21, RPSAP52, TMEM60, PTPRD, MIEF2, RTN4RL1, SETMAR, OSBPL8, IRF2BPL, FHL3, ARL10,
MUC12, TMEM150C, KANSL2, CSK, APBB3, RTN1, CLINT1, KCNS1, FUBP1, NSUN3, RBM4B, GNA13, RMC1, PTP4A2, LOC729409, OR6T1, PRPF3, GDF9, WDR46, OSBP, OR2Y1, NOL9, FRMPD4, CHST15, NDUFS2,
RXRB, PCYOX1, ZNF57, CENPBD1P, ZNF343, SARDH, GRIP1, HECW1, NPY5R, PNKP, PIM2, RERE, TBCCD1, LOC727799

Low expression (484):
HSDL2, HLA-J, IL1B, ACYP2, SIDT1, SLC26A11, EIF4E3, BMP7, CEP112, F2RL2, CELA2A, RBMS2, EAF2, SMCO4, CLTRN, FOXQ1, CXXC5, SLC18B1, PABPC4L, HLA-G, DDIT4, SYK, HAPLN1, GCH1, CXCL1,
PLAAT3, QPRT, PGAP6, SLC40A1, TAPBP, ZBTB42, RAB42, EGR2, FHOD1, CNKSR3, SYNDIG1L, ZIM2, SLC12A4, LINC00977, PRSS56, OR7E36P, LRRC36, LOC645166, CLU, CCNE1, HSPA2, FGF17, SPCS3, CRYBB1, TREM2,
SLC27A6, C17orf107, TAFA5, MT1A, HEPACAM, NR4A1, LOC100133091, LPCAT2, B3GLCT, HCLS1, ZNF157, TCF7L2, SYNE3, GUCY2GP, LOC149351, GPR34, DDAH1, DHRS2, MT3, FLJ20712, LOC644135, SAMD4A, RND2, MNS1, PLXDC2,
USP40, VAMP5, NHERF1, DDR2, IKZF2, NOTCH1, XKR6, ANOS1, TTTY14, ADCY10, FAM89A, MCCC2, ROM1, RGS16, ARHGAP12, CRPPA, HLA-B, TPD52L1, KIFC1, TBC1D8B, IGSF1, RHPN1, FOXL1, FSTL5, ANP32E,
FOXC1, MAP7D3, PTPRH, RARRES2, PELP1, NPTX2, ESYT1, CAPS2, PRKD2, BST2, CAMKMT, PLAAT2, KCNE3, TBXAS1, LRRC34, LOC646976, RLN1, FCGR3A, FHIT, MSRB2, CXCL16, TAL1, NAT2, FAH, VAV3,
OR14C36, RGMA, DEFB4A, XYLT2, COL13A1, IL7R, SUSD3, MFRP, WEE1, MCM10, CCNJL, PRCP, PLAAT4, ENPP2, SP100, SPP1, MT1H, C3AR1, PLEKHA5, HLCS, CIT, HLA-K, NDUFAF8, NFIC, PPIC,
LOC389033, LCP1, ASPM, CIMIP1, TSPAN12, TUBA4A, AIF1, TGFBI, CCDC160, CISD2, MT2A, TSPAN10, ZNRF2P1, LIPG, KIF20A, ADAP2, MELK, ACADSB, MT1L, PON3, SOX8, RREB1, VWA5A, SGSH, H2AC19,
ANO2, ZFHX2, SRP14P1, CD74, CKAP2L, GNG7, TMBIM1, PGM5, PIPOX, QKI, HLA-DRA, VMA21, RHOG, ARHGAP26, C16orf96, ALDH7A1, CD101, SND1-IT1, OR7E156P, FPR1, CDKN2A, C1orf54, KIF24, C19orf38, KRTAP10-9,
HLA-E, GCM1, SMC2, PARD3B, ZCWPW2, NTSR2, MT1B, AJUBA, CHD7, LCE1C, LRTOMT, GNG4, PAG1, ACSL6, PRMT2IP, FMO1, F7, SH3BP4, ADAMTS4, CEBPD, ASCL5, PYROXD2, PDZRN4, STK26, FOXD1,
CKS1BP6, OR5P2, TTBK2, HS6ST2, PCBD1, TLE6, SPOPL, ZBTB26, BTG2, RADX, CDT1, TRAM2, APOLD1, MYO7A, DOCK6, PLA2G7, CDCA3, RNF44, PDCD6, CNTLN, COL16A1, URI1, EGFR, SECTM1, TNFAIP3,
ZWINT, CDCA2, C2, ARHGAP45, LY86, ZFP36L1, GPHA2, EPHX2, BTN2A3P, B3GALT5-AS1, RAPGEF6, CASP7, PCDHB3, DRC12, DEPDC4, SPOCK2, TROAP, ADM5, UMOD, SMOC1, GSN, ZDHHC22, ESPL1, CALCRL, SPN,
MT1X, EFHD2, LRRC1, TLR7, ILRUN, CA8, APOC2, CCDC15, CENPK, RGCC, TMEM51, LHFPL3, ZC2HC1C, OR7G1, TJP1, POFUT4, FAM131C, ITPKB, TMUB1, DKFZp434L192, ERBIN, KCNMB2, SERPINF1, BAMBI, SLCO2B1,
RHBDL2, DUSP16, TMEM254, CCL3L1, PRUNE2, MRC1, OR10J3, SERTAD1, POLR2A, ARHGAP22, PMP22, GFAP, SIGLEC9, HBE1, TNS1, GRIN2C, MROH6, ASTN2, DCLK2, OLFML3, FGF1, BCORP1, CCL24, HMG20B, TPBG,
OR7E24, EFCC1, LOC100131294, PTTG1, RRAS, KLF15, TMEM132C, PLEKHA4, CRACR2B, MAOA, CEBPB, SNX24, CCNY, FREM3, PSMB8, DSCR10, CA14, SLC67A1-AS, ZNF521, TRIM4, ZNF480, CASQ1, MAPKAPK3, DYNLRB2, EDNRB,
C1QTNF2, NCCRP1, HSD3B7, S100PBP, GABRE, TMEM123, PRDM5, CALCA, PLAC9, RAB13, PTTG2, LOC100131582, RHBDF2, DPY19L1, CATSPER3, KCNA6, TMEM134, HSPB1, ZNF469, MICB, MTMR10, ZBTB20, PLA2G1B, PTTG3P, LOC401021,
IFIT2, G0S2, FCGR1A, RHOJ, CTSA, CHAC2, SAMD13, LGALS7, PAM, GIGYF1, MTLN, MEIS3P1, ARL1, DNMBP, CYBB, BHLHE41, PLA2G4A, UBE2C, KANSL1-AS1, KCNJ2, OLFML2A, WHAMMP3, MTMR11, APOL1, GIMAP1,
MRPL45P2, DCPH1, TSHZ1, FOXJ1, DAB1, FAM162A, ACOX2, HLA-DPA1, HLA-DPB1, LYN, PTGR3, STAT6, AMN, PYM1, BRINP2, LOC284648, TC2N, H4C8, OSMR, SUPT3H, CCL3, INPP5D, HES1, RMI2, NOG,
CD1B, LCE1D, TMEM35B, EGR1, LOXL2, BORA, BBS5, CRISPLD1, TMEM255A, EPHB3, AMPD3, RBP1, SLC43A1, PDGFRB, IFI6, LOC728100, DEFB124, LAMC3, SOX21, WLS, S100A16, FCGRT, ANXA5, SLC16A3, LRP4,
RLN2, CENPN, FTMT, TTC7A, FGFR3, CCNE2, C12orf56, ARHGAP42, LOC439933, TRIM56, TMEM258, C1QA, DRC10, MXRA7, EVA1B, ME1, SMO, PRKCQ-AS1, CMC4, HRK, CALD1, KIF2C, MT1G, ORC6, IGSF9B,
MEGF10, FOXM1, TSPAN15, TUSC1, ACER1, ATP8A1, PER3, ZNF717, SLC35F5
